# vocalization behavior

Organism: Canis lupus familiaris
Source: Gene Ontology annotations
Aspect: biological process
Evidence codes: IBA biological aspect of ancestor; IEA electronic annotation

The behavior in which an organism produces sounds by a mechanism involving its respiratory system.

Genes annotated directly (1):
- FOXP2 (forkhead box P2): involved in, IBA; IEA

Genes annotated directly: involved in, IEA (7):
- CNTNAP2 (contactin associated protein 2)
- MYH14 (myosin heavy chain 14)
- NRXN2 (neurexin 2)
- SHANK1 (SH3 and multiple ankyrin repeat domains 1)
- SHANK2 (SH3 and multiple ankyrin repeat domains 2)
- SHANK3 (SH3 and multiple ankyrin repeat domains 3)
- SRPX2 (sushi repeat containing protein X-linked 2)

Further genes annotated to more specific terms (2):
- TIFAB (TIFA inhibitor)
- NEUROG1 (neurogenin 1)

Identifier: GO:0071625
Synonyms: vocalisation behaviour
Parent terms: is a behavior
Child terms with annotated genes: learned vocalization behavior (2)
